Gene list: PMC5264327 F8
Species: Homo sapiens
Database: Enrichr library PFOCR Pathways 2023
Study: PMC5264327
Set type: genes read from a pathway figure of a published paper
Resource: https://pfocr.wikipathways.org/

Genes (9):
FOXO3, IL6R, SMAD3, VDR, BNIP3, EBP, STAT3, RPS6, IL6
